farnesal dehydrogenase (NAD+) activity
Xenopus tropicalis, Gene Ontology annotations

Catalysis of the reaction: (2E,6E)-farnesal + NAD+ + H2O = (2E,6E)-farnesoate + NADH + 2 H+.

Identifier: GO:0120553
Parent terms: is a aldehyde dehydrogenase (NAD+) activity
Aspect: molecular function
Evidence codes: IEA electronic annotation

Genes annotated directly (1):
- aldh3a2 (aldehyde dehydrogenase 3 family member A2): enables, IEA
